Organism: Drosophila melanogaster
Source: FlyBase gene groups

Members (5):
CG3803 RnrL RnrS ry Vkor

Gene group: Ch or ch2 group oxidoreductases (OXRCHCH2)
Identifier: FBgg0001033
Parent terms: subgroup of Oxidoreductases (OXR)
